# GDP-fucose transmembrane transporter activity

Organism: Drosophila melanogaster
Source: Gene Ontology annotations
Aspect: molecular function
Evidence codes: IBA biological aspect of ancestor; IDA direct assay; IMP mutant phenotype

Enables the transfer of a GDP-fucose from one side of a membrane to the other. GDP-fucose is a substance composed of fucose in glycosidic linkage with guanosine diphosphate.

Genes annotated directly (2):
- Efr (ER GDP-fucose transporter): enables, IDA PMID:19948734
- nac (neuronally altered carbohydrate): enables, IDA PMID:15530860; IDA PMID:16344471; IMP PMID:22745127; IBA

Shown not to apply (1):
- frc (fringe connection): enables, IDA PMID:11533660; IDA PMID:11533661

Identifier: GO:0005457
Parent terms: is a purine nucleotide-sugar transmembrane transporter activity
